GO term: monocarboxylic acid transport
Species: Homo sapiens
Database: Gene Ontology annotations
Description: The directed movement of monocarboxylic acids into, out of or within a cell, or between cells, by means of some agent such as a transporter or pore.
Identifier: GO:0015718
Parent terms: is a carboxylic acid transport
Child terms with annotated genes: acetate transport (1); pyruvate transport (8); phosphoenolpyruvate transport (1); bile acid and bile salt transport (37); formate transport (1); lactate transport (8); mevalonate transport (1); uronic acid transmembrane transport (1); biotin transport (3); creatine transmembrane transport (5); pantothenate transmembrane transport (1); fatty acid transport (86); bile acid secretion (6); aldonate transmembrane transport (1); 5-aminolevulinic acid import across plasma membrane (1); nicotinate transport (2)
Aspect: biological process
Evidence codes: IDA direct assay; IEA electronic annotation; ISS sequence or structural similarity; TAS traceable author statement

Genes annotated directly (10):
- SLC5A12 (solute carrier family 5 member 12): involved in, ISS
- SLC16A4 (solute carrier family 16 member 4): involved in, TAS PMID:9425115
- SLC16A6 (solute carrier family 16 member 6): involved in, TAS PMID:9425115
- SLC16A1 (solute carrier family 16 member 1): involved in, IDA (has input 5-oxoproline; has target start location external side of plasma membrane; has target end location cytoplasmic side of plasma membrane) PMID:25371203; TAS PMID:8124722; IEA; ISS (has input (S)-lactic acid; has target start location external side of plasma membrane; has target end location cytoplasmic side of plasma membrane; has input (R)-lactic acid; has target start location external side of plasma membrane)
- SLC6A11 (solute carrier family 6 member 11): involved in, IDA (has target start location external side of plasma membrane; has target end location cytoplasmic side of plasma membrane; has input guanidinoacetate) PMID:29175673
- SLC16A3 (solute carrier family 16 member 3): involved in, TAS PMID:9425115; IEA
- SLC6A12 (solute carrier family 6 member 12): involved in, IDA (has target start location external side of plasma membrane; has target end location cytoplasmic side of plasma membrane; has input guanidinoacetate) PMID:29175673
- SLC16A5 (solute carrier family 16 member 5): involved in, TAS PMID:9425115; IEA
- SLC6A13 (solute carrier family 6 member 13): involved in, IDA (has target start location external side of plasma membrane; has target end location cytoplasmic side of plasma membrane; has input guanidinoacetate) PMID:29175673
- SLC16A2 (solute carrier family 16 member 2): involved in, TAS PMID:9425115

Genes annotated directly: involved in, IEA (5):
SLC16A11, SLC16A13, SLC16A14, SLC16A7, SLC16A8

Further genes annotated to more specific terms (140):
SLC2A1 FABP5 ACE TSPO2 FABP9 GOT2 UCP2 OC90 FABP7 ABCD1 DRD3 CD36 SLC44A4 SLCO4A1 SLC5A8 PLA2G2F SLC22A2 PPARD ABCD4 PLA2G2E SLC51A SLC22A8 SLC44A3 ABCD2 PLA2G12A
AKR1C1 NMB ACSL3 EMB PLA2G10 PLA2G2D NHERF1 FABP4 CRABP1 SLC51B SLC22A9 STARD5 RBP1 RBP2 SLC44A1 SLC6A8 FABP6 PLA2G3 SLC10A1 SLC22A1 FABP2 MPC1 SLCO1A2 SLC10A3 PNPLA8
MFSD2A SLC16A9 PPARG SLC27A4 CPT1B SLC44A5 MIP ATP8B1 SLC27A5 NR1H4 SLCO1B3 ABCG2 PLA2G5 SLC25A20 ABCC3 ABCD3 CPT2 DRD4 SLC22A6 NOS2 NCOA2 SLC16A12 SLC10A6 SLC43A3 CASR
ABCC4 LEP ABCB4 LYN RBP7 SLC5A7 ACSL1 SLCO3A1 PROCA1 AKR1C4 SLC27A6 ABCB11 SLC44A2 ACACB SLCO2B1 THRSP CPT1A RPS6KB1 PLA2G1B ABCC11 SLCO1B7 PMP2 SLC27A2 FABP12 SLCO1B1
SLCO1B3-SLCO1B7 FABP3 NMUR2 PLA2G2C SLC25A17 SLC25A35 SLC27A1 PLA2G2A RBP5 FABP1 UGT1A3 DRD2 SPX SLC17A5 LYPLA1 MPC1L CRABP2 RXRA APOE SLC22A7 SLC26A7 SLC22A13 NCOA1 SLC26A6 SLCO2A1
MPC2 ABCC2 CEACAM1 SLC22A11 FABP5P3 SLC10A2 SLC10A5 SLCO1C1 BDKRB2 PLA2G12B A0AAG2SWV4 PLA2G4A SLC10A4 SLC5A6 SLC27A3
